Organism: Aspergillus nidulans FGSC A4
Source: Gene Ontology annotations
Aspect: molecular function
Evidence codes: IEA electronic annotation

Genes annotated directly: enables, IEA (4):
- ANIA_02860 (NAD(P)-dependent alcohol dehydrogenase)
- ANIA_03030 (NAD(P)-dependent alcohol dehydrogenase)
- ANIA_05355 (NAD(P)-dependent alcohol dehydrogenase)
- ANIA_11177 (NAD(P)-dependent alcohol dehydrogenase)

GO term: 3-methylbutanal reductase (NADPH) activity
Catalysis of the reaction: 3-methylbutanol + NADP+ = 3-methylbutanal + NADPH + H+. 3-methylbutanal is also known as isovaleraldehyde.
Identifier: GO:0052675
Synonyms: 3-methylbutanal reductase (NADP) activity; 3-methylbutanol:NADP oxidoreductase activity; 3-methylbutyraldehyde reductase (NADP) activity; isoamyl alcohol oxidase (NADP) activity
Parent terms: is a alcohol dehydrogenase (NADP+) activity; is a 3-methylbutanal reductase [NAD(P)H] activity
